protein transport to vacuole involved in ubiquitin-dependent protein catabolic process via the multivesicular body sorting pathway
Arabidopsis thaliana, Gene Ontology annotations

The process of directing proteins towards the vacuole that contributes to protein catabolism via the multivesicular body (MVB) pathway.

Identifier: GO:0043328
Synonyms: protein targeting to vacuole during ubiquitin-dependent protein breakdown via the MVB pathway; protein targeting to vacuole during ubiquitin-dependent protein degradation via the MVB pathway; protein vacuolar targeting during ubiquitin-dependent protein catabolic process via the MVB pathway; protein vacuolar targeting during ubiquitin-dependent protein catabolism via the MVB pathway; protein-vacuolar targeting during ubiquitin-dependent protein breakdown via the MVB pathway; protein-vacuolar targeting during ubiquitin-dependent protein degradation via the MVB pathway
Parent terms: is a intracellular protein transport; is a late endosome to vacuole transport via multivesicular body sorting pathway; is a protein localization to vacuole; is a establishment of protein localization to vacuole; part of ubiquitin-dependent protein catabolic process via the multivesicular body sorting pathway
Aspect: biological process
Evidence codes: IBA biological aspect of ancestor; IDA direct assay; IEA electronic annotation; IMP mutant phenotype

Genes annotated directly (3):
- AT1G15130 (Endosomal targeting BRO1-like domain-containing protein): acts upstream of or within, IMP PMID:31363038 | involved in, IBA
- AT2G38410 (ENTH/VHS/GAT family protein): involved in, IDA PMID:24316203; IEA; IBA
- AT5G01760 (ENTH/VHS/GAT family protein): involved in, IEA; IBA

Genes annotated directly: involved in, IEA (7):
AT1G06210 AT5G63640 AT1G21380 AT3G08790 AT1G76970 AT4G32760 AT5G16880

Genes annotated directly: involved in, IBA (6):
- AT3G31960 (miscRNA)
- AT5G04920 (EAP30/Vps36 family protein)
- VPS22 (EAP30/Vps36 family protein)
- VPS25 (E2F/DP family winged-helix DNA-binding domain-containing protein)
- VPS28-1 (vacuolar protein sorting-associated protein-like protein)
- VPS28-2 (Vacuolar protein sorting-associated protein VPS28 family protein)
